Organism: Canis lupus familiaris
Source: Gene Ontology annotations
Aspect: biological process
Evidence codes: IEA electronic annotation

Genes annotated directly (1):
- F2RL1 (F2R like trypsin receptor 1): involved in, IEA

GO term: negative regulation of toll-like receptor 3 signaling pathway
Any process that stops, prevents, or reduces the frequency, rate, or extent of toll-like receptor 3 signaling pathway.
Identifier: GO:0034140
Synonyms: negative regulation of TLR3 signaling pathway; negative regulation of toll-like receptor 3 signalling pathway
Parent terms: is a regulation of toll-like receptor 3 signaling pathway; is a negative regulation of cytoplasmic pattern recognition receptor signaling pathway
Regulates: negatively regulates toll-like receptor 3 signaling pathway
